# TGFBR1 (transforming growth factor beta receptor 1)

Organism: Homo sapiens
Source: KEA3, HIPPIE library
Content: binding partners from HIPPIE

Interacting proteins (200):
ACVR1, ACVRL1, AMHR2, ANAPC5, ANK1, AP2B1, APPL1, ARHGAP15, ARHGEF6, ARL4D, ARL8B, ASH2L, AURKB, AXIN1, BAMBI, BMPR1B, BMPR2, BTBD2, CAV1, CD44, CDC20, CDC42, CDC42EP4, CDH5, CDK4,
CDK6, CDKL1, CHN1, CHN2, CHUK, CLU, CSNK1A1, CSNK2A2, CTNNB1, CUL5, DAB2, DAPK2, DLG5, EIF2AK4, ELAVL1, ENC1, ENG, EP300, EPHA2, ERBB2, FANCL, FBXL12, FBXO34, FKBP1A, FN1,
FNTA, GHR, GNA13, GNB2, GNB3, GOLT1B, HAVCR1, HMMR, HSP90AA1, HSPA4, IKBKB, ITCH, ITGA5, ITK, KATNB1, KCNK18, KLHL1, KLHL35, LAMP1, LIMS1, LRG1, MAP3K20, MAP3K7, MAPK14, MYO3A,
MYOC, NAT8, NEDD4L, NEK6, NEK8, NKIRAS1, NLGN3, NOS3, NOTCH1, NRP1, NT5C3A, NUAK2, NUP37, OCLN, OSR1, OTUB1, OXSR1, PAK1, PARD6A, PEG10, PIK3R1, PIK3R2, PLEK, PLEKHB1, PLEKHJ1,
PLK4, PML, POMK, PPP1R16B, PPP2R2A, PPP3CC, PPP6C, PREB, PREX2, PRPF4, RAB13, RAB25, RAB33B, RAB34, RAB38, RAB3B, RAB6B, RAN, RANBP9, RAP2A, RASD2, RASL12, RASSF1, RGS19, RHEBL1,
RHOA, RHOD, RHOG, RHOH, RHOJ, RHPN2, RNF130, RNF146, RNF5, RPAP3, RPS27A, RPS6KB1, RRH, RTKN, SAMD8, SAT2, SERPINE1, SH3KBP1, SKAP2, SKI, SKIC8, SKIL, SMAD1, SMAD2, SMAD3,
SMAD4, SMAD6, SMAD7, SMURF2, SNTG1, SNX6, SOCS6, SPTBN1, SQSTM1, STK35, STRAP, STX8, STYXL1, TAB2, TGFB1, TGFB2, TGFB3, TGFBR1, TGFBR2, TGFBRAP1, TNNT1, TOLLIP, TPM1, TRADD, TRAF4,
TRAF6, TRAP1, TRIM25, TSC22D1, TSSK1A, TSSK4, TTC1, TTC27, TTPAL, UBA52, UBD, UBE2E3, UBE2Z, UBXN1, USP11, USP15, USP4, USP45, VEPH1, WDR13, WDR33, WWP1, XIAP, YWHAZ, ZFYVE9
